ABaraaaapa
Caenorhabditis elegans, WormBase anatomy annotations

embryonic cell

Identifier: WBbt:0006448
Parent terms: is a embryonic cell

Genes expressed here (6):
- rad-54.L2 (Helicase ARIP4;Helicase ATP-binding domain-containing protein): WBPaper00040986
- R144.3 (C2H2-type domain-containing protein): WBPaper00040986
- fkh-4 (Forkhead box protein fkh-4): WBPaper00040986
- hcp-3 (Histone H3-like centromeric protein hcp-3): uncertain, WBPaper00005281
- egl-18 (Putative transcription factor egl-18): WBPaper00004833
- elt-6 (Transcription factor elt-6): WBPaper00004833
